# LINC02820

Organism: Homo sapiens
Source: Enrichr library lncHUB lncRNA Co-Expression
Set type: genes whose expression correlates most with the named gene across public RNA-seq samples
Resource: https://amp.pharm.mssm.edu/lnchub/

Genes (100):
ABCC5, ACTL6A, ADAM17, ADAMTS20, ALG1L1P, ALG3, ARL6IP6, BRIX1, C12orf56, C2orf68, CBY2, CCT4, CD9, CIP2A, CKS1B, CNGB3, COIL, DDIAS, DDX47, DENR, DIPK2A, DUSP11, DVL3, EIF4G1, F11R,
FANCE, FBXO27, FRRS1, FXR1, GJB7, GMPS, GPN1, GRHL3, GTF3C2, GTF3C3, H2BW2, HAS3, HDAC2, HROB, IGF2BP3, IGSF9, KCMF1, KPNA4, LSG1, MAGEA11, MAGEA9, MAGEA9B, MASTL, METAP1, MFN1,
MRPL3, NAA50, NCAPD2, NCAPH, NECTIN1, NOL10, OR52L1, OR56A5, OR56B4, PARD3, PDCD10, PEDS1, PEX13, PNO1, PNPT1, POU6F2, PSMD11, RAD51AP1, RBMXL1, RCN2, RIOK1, RNF168, RNF7, RSRC1, RYK,
SENP1, SENP5, SINHCAF, SKP2, SLC30A6, SPAST, TAF1B, TBCCD1, TDG, TET3, TFG, TIMMDC1, TMEM41A, TMEM69, TMTC3, TP63, TROAP, TTK, UMPS, USP39, WDR43, WDR53, XXYLT1, ZFP64, ZNF639
